Organism: Rattus norvegicus
Source: Alliance of Genome Resources disease annotations
Evidence codes: IEA electronic annotation

Associated genes (1):
- Gfi1 (growth factor independent 1 transcriptional repressor): implicated via orthology, IEA based on GFI1 (Hsa)

Disease: severe congenital neutropenia 2
An autosomal dominant severe congenital neutropenia that has material basis in heterozygous mutation in the GFI1 gene on chromosome 1p22.1.
Identifier: DOID:0112131
Synonyms: SCN2; severe congenital neutropenia, autosomal dominant 2
Parent terms: is a autosomal dominant severe congenital neutropenia
